GO term: negative regulation of macrophage colony-stimulating factor signaling pathway
Species: Gallus gallus
Database: Gene Ontology annotations
Description: Any process that stops, prevents or reduces the frequency, rate or extent of macrophage colony-stimulating factor signaling pathway.
Identifier: GO:1902227
Synonyms: down regulation of M-CSF signaling pathway; down regulation of macrophage colony-stimulating factor signaling pathway; down regulation of macrophage colony-stimulating factor signalling pathway; down-regulation of M-CSF signaling pathway; down-regulation of macrophage colony-stimulating factor signaling pathway; down-regulation of macrophage colony-stimulating factor signalling pathway
Parent terms: is a negative regulation of cytokine-mediated signaling pathway; is a regulation of macrophage colony-stimulating factor signaling pathway
Regulates: negatively regulates macrophage colony-stimulating factor signaling pathway
Aspect: biological process
Evidence codes: IEA electronic annotation

Genes annotated directly (1):
- STAP1 (signal transducing adaptor family member 1): involved in, IEA
